# GOBP_CHOLINE_METABOLIC_PROCESS

Organism: Mus musculus
Source: MSigDB 2026.2.Mm, GO biological process

choline metabolic process

Members (7):
- Ache (acetylcholinesterase)
- Alpl (alkaline phosphatase, liver/bone/kidney)
- Bche (butyrylcholinesterase)
- Chka (choline kinase alpha)
- Dmgdh (dimethylglycine dehydrogenase precursor)
- Enpp6 (ectonucleotide pyrophosphatase/phosphodiesterase 6)
- Sardh (sarcosine dehydrogenase)

Exact source: GO:0019695
